# MIR518A_3P_MIR518B_MIR518C_3P_MIR518D_3P_MIR518F_3P_MIR526A_3P

Organism: Homo sapiens
Source: MSigDB 2026.2.Hs, miRDB microRNA targets

Genes predicted to be targets of miRBase v22 microRNA hsa-miR-518a-3p, hsa-miR-518b, hsa-miR-518c-3p, hsa-miR-518d-3p, hsa-miR-518f-3p, hsa-miR-526a-3p in miRDB v6.0 with MirTarget v4 prediction scores > 80 (high confidence targets).

Members (8):
ATXN7L3 COXFA4 EGR1 FBXO3 TEAD3 TSN ZNF281 ZNF282

Publication: PMID 31504780
